Curated Gene Ontology annotations of one organism
Evidence codes: IDA direct assay

flavin-dependent halogenase activity (molecular function, GO:0140907)
- malA (Flavin-dependent halogenase malA): enables, IDA PMID:28777910

secondary metabolite biosynthetic process (biological process, GO:0044550)
- malA: acts upstream of or within, IDA PMID:28777910

Organism: Malbranchea aurantiaca
